Disease: Pierson syndrome
Species: Homo sapiens
Database: Alliance of Genome Resources disease annotations
Description: A syndrome characterized by nephrotic syndrome with diffuse mesangial sclerosis, proteinuria, microcoria, absence of the pupillary dilator muscle in the iris, ciliary muscle atrophy, and abnormal eye development with lens-shape, retinal and corneal anomalies that has material basis in homozygous or compound heterozygous mutation in the LAMB2 gene on chromosome 3p21.
Identifier: DOID:0060852
Synonyms: congenital nephrotic syndrome with ocular abnormalities and congenital myasthenic syndrome; microcoria and congenital nephrotic syndrome; microcoria-congenital nephrosis syndrome; microcoria-congenital nephrotic syndrome
Parent terms: is a autosomal recessive disease; is a nephrotic syndrome; is a pupil disease; is a Multiple Abnormalities; is a Eye Abnormalities
Evidence codes: IAGP association of genotype and phenotype; IEA electronic annotation

Associated genes (2):
- TNS2 (tensin 2): implicated via orthology, IEA based on Tns2 (Mmu)
- LAMB2 (laminin subunit beta 2): implicated via orthology, IEA based on Lamb2 (Mmu) | implicated, IAGP PMID:15367484; IAGP
